Organism: Mus musculus
Source: Gene Ontology annotations
Aspect: biological process
Evidence codes: IBA biological aspect of ancestor; IEA electronic annotation; ISO sequence orthology

Genes annotated directly (3):
- Cmpk1 (cytidine/uridine monophosphate kinase 1): involved in, ISO
- Cmpk2 (cytidine/uridine monophosphate kinase 2): involved in, IBA; ISO; IEA
- Dtymk (deoxythymidylate kinase): involved in, IBA

GO term: dUDP biosynthetic process
The chemical reactions and pathways resulting in the formation of dUDP, deoxyuridine diphosphate (2'-deoxy-5'-uridylyl phosphate).
Identifier: GO:0006227
Synonyms: dUDP anabolism; dUDP biosynthesis; dUDP formation; dUDP synthesis
Parent terms: is a deoxyribonucleoside diphosphate biosynthetic process; is a pyrimidine deoxyribonucleoside diphosphate biosynthetic process; is a pyrimidine deoxyribonucleotide biosynthetic process; is a dUDP metabolic process
